GO term: positive regulation of cardiac muscle hypertrophy
Species: Rattus norvegicus
Database: Gene Ontology annotations
Description: Any process that increases the rate, frequency or extent of the enlargement or overgrowth of all or part of the heart due to an increase in size (not length) of individual cardiac muscle fibers, without cell division.
Identifier: GO:0010613
Parent terms: is a regulation of cardiac muscle hypertrophy; is a positive regulation of muscle hypertrophy
Regulates: positively regulates cardiac muscle hypertrophy
Child terms with annotated genes: positive regulation of cell growth involved in cardiac muscle cell development (19); positive regulation of cardiac muscle hypertrophy in response to stress (6)
Aspect: biological process
Evidence codes: IDA direct assay; IEA electronic annotation; IGI genetic interaction; IMP mutant phenotype; ISO sequence orthology; ISS sequence or structural similarity

Genes annotated directly (25):
- Adcy10 (adenylate cyclase 10): involved in, IMP PMID:29466442
- Adk (adenosine kinase): involved in, IMP PMID:21335462
- Adra1a (adrenoceptor alpha 1A): acts upstream of or within, ISO | involved in, ISS; ISO
- Agt (angiotensinogen): involved in, IDA PMID:8348686
- Becn1 (beclin 1): acts upstream of or within, ISO
- Bmp10 (bone morphogenetic protein 10): involved in, IMP PMID:17921333; IEA; ISO
- Camk2d (calcium/calmodulin-dependent protein kinase II delta): involved in, ISS; ISO
- Cdk9 (cyclin-dependent kinase 9): involved in, IMP PMID:20081228
- Ece1 (endothelin converting enzyme 1): involved in, IMP PMID:20099522
- Edn1 (endothelin 1): involved in, IEA; ISO
- Gsn (gelsolin): involved in, IMP PMID:24505034
- Hand2 (heart and neural crest derivatives expressed 2): involved in, IEA; ISO
- Mef2c (myocyte enhancer factor 2C): involved in, IMP PMID:19654000
- Mir155 (microRNA 155): acts upstream of, IGI with Jarid2 (occurs in neonate stage; occurs in cardiac muscle cell) PMID:24657879; IMP (occurs in neonate stage; occurs in cardiac muscle cell) PMID:24657879
- Mrtfa (myocardin related transcription factor A): involved in, IMP PMID:21280178
- Mtpn (myotrophin): involved in, IMP PMID:18693253; IEA; ISO
- Myocd (myocardin): involved in, IMP PMID:21280178
- Nfatc3 (nuclear factor of activated T-cells 3): involved in, IMP PMID:30980393
- Nr4a3 (nuclear receptor subfamily 4, group A, member 3): involved in, IMP PMID:25625556
- Parp1 (poly (ADP-ribose) polymerase 1): involved in, IMP PMID:25625556
- Pde9a (phosphodiesterase 9A): involved in, ISS; IEA; ISO
- Prkca (protein kinase C, alpha): involved in, IDA PMID:11864993
- Ptk2 (protein tyrosine kinase 2): acts upstream of or within, ISO
- Rock2 (Rho-associated coiled-coil containing protein kinase 2): involved in, IMP (part of response to transforming growth factor beta) PMID:28679962; IEA; ISO
- Slc9a1 (solute carrier family 9 member A1): involved in, IEA; ISO

Genes annotated directly: involved in, ISO (7):
- Adra1b (adrenoceptor alpha 1B)
- Igf1 (insulin-like growth factor 1)
- Mef2a (myocyte enhancer factor 2a)
- Pde5a (phosphodiesterase 5A)
- Ppp3ca (protein phosphatase 3 catalytic subunit alpha)
- Rock1 (Rho-associated coiled-coil containing protein kinase 1)
- Twf1 (twinfilin actin-binding protein 1)

Further genes annotated to more specific terms (22):
Mir19b2, Hamp, Mir106a, Fdps, Mir19a, Trip10, Akap6, Parp2, Ep300, Mtor, Mir208a, Ddx39b, Adrb1, Mir17, Mir19b1, Mir199a2, Ccn4, Nr3c1, Slc25a4, Pin1, Sirt1, Trpc3
